Organism: Gallus gallus
Source: Gene Ontology annotations
Aspect: biological process
Evidence codes: IEA electronic annotation

Genes annotated directly (1):
- SPTLC1 (serine palmitoyltransferase long chain base subunit 1): involved in, IEA

GO term: regulation of fat cell apoptotic process
Any process that modulates the frequency, rate or extent of fat cell apoptotic process.
Identifier: GO:1904649
Synonyms: regulation of adipocyte apoptotic process; regulation of adipose cell apoptotic process
Parent terms: is a regulation of apoptotic process
Regulates: regulates fat cell apoptotic process
